protein/peptide accumulation: decreased (sodium chloride)
Saccharomyces cerevisiae S288C, Saccharomyces Genome Database phenotype annotations

Parent terms: is a protein/peptide accumulation: decreased

Genes whose perturbation gives this phenotype (3):
- MSN2 (stress-responsive transcriptional activator MSN2): null, classical genetics, decrease in the salt stress-induced increase in Yno1p observed in petite (rho0) wt cells PMID:33671669
- STE20 (mitogen-activated protein kinase kinase kinase kinase STE20): null, classical genetics, decrease in the salt stress-induced increase in Yno1p observed in petite (rho0) wt cells PMID:33671669
- SRO7 (Rab GTPase-binding protein SRO7): null, classical genetics, Reduction of Ena1p-HA 4 hrs after addition of 0.5M NaCl PMID:17005914
